photoreceptor cell maintenance (GO:0045494)
Homo sapiens, miEAA, GO Annotations indirect mature

microRNAs (340):
hsa-miR-6783-5p, hsa-miR-6816-5p, hsa-miR-4700-5p, hsa-miR-1298-3p, hsa-miR-7152-3p, hsa-miR-6504-5p, hsa-miR-214-5p, hsa-let-7f-5p, hsa-miR-4749-5p, hsa-miR-5586-5p, hsa-miR-5691, hsa-miR-98-5p, hsa-miR-548c-5p, hsa-miR-608, hsa-miR-548y, hsa-miR-335-5p, hsa-miR-3196, hsa-miR-520g-5p, hsa-miR-211-5p, hsa-miR-548i, hsa-miR-184, hsa-miR-5688, hsa-miR-221-3p, hsa-miR-5008-5p, hsa-miR-548b-5p,
hsa-miR-377-5p, hsa-miR-572, hsa-miR-6828-5p, hsa-miR-3662, hsa-miR-384, hsa-miR-8073, hsa-miR-7157-3p, hsa-miR-342-3p, hsa-miR-7113-3p, hsa-miR-7154-5p, hsa-miR-328-5p, hsa-miR-8485, hsa-miR-340-5p, hsa-miR-6840-3p, hsa-miR-3135b, hsa-miR-603, hsa-miR-150-5p, hsa-miR-3180-3p, hsa-miR-3187-3p, hsa-miR-1291, hsa-miR-200b-5p, hsa-miR-548s, hsa-miR-671-5p, hsa-miR-19b-3p, hsa-miR-342-5p,
hsa-miR-3929, hsa-miR-7155-5p, hsa-miR-5589-5p, hsa-miR-637, hsa-miR-495-3p, hsa-miR-6885-5p, hsa-miR-4267, hsa-miR-374c-3p, hsa-miR-3176, hsa-miR-4778-3p, hsa-miR-484, hsa-miR-5590-3p, hsa-miR-432-5p, hsa-miR-526a-5p, hsa-miR-6748-5p, hsa-miR-124-3p, hsa-miR-4640-5p, hsa-miR-6808-5p, hsa-miR-1914-5p, hsa-miR-4685-3p, hsa-miR-3927-3p, hsa-miR-519b-5p, hsa-miR-548w, hsa-miR-6737-3p, hsa-miR-4768-3p,
hsa-miR-532-3p, hsa-miR-30d-5p, hsa-miR-519d-5p, hsa-miR-4667-5p, hsa-miR-320a-3p, hsa-miR-6812-5p, hsa-miR-6817-3p, hsa-miR-3180, hsa-miR-2277-5p, hsa-miR-4701-5p, hsa-miR-1262, hsa-miR-6792-3p, hsa-miR-4690-3p, hsa-miR-3124-3p, hsa-miR-8071, hsa-miR-4324, hsa-miR-6747-5p, hsa-miR-665, hsa-miR-6756-3p, hsa-miR-183-3p, hsa-miR-433-3p, hsa-miR-514b-3p, hsa-miR-6769a-5p, hsa-miR-4505, hsa-miR-4694-3p,
hsa-miR-4695-5p, hsa-miR-3178, hsa-miR-6805-3p, hsa-miR-155-3p, hsa-miR-6769b-5p, hsa-miR-1296-5p, hsa-miR-142-3p, hsa-miR-523-5p, hsa-miR-548h-5p, hsa-miR-6079, hsa-miR-4428, hsa-miR-7106-5p, hsa-miR-548as-5p, hsa-miR-3685, hsa-miR-8064, hsa-miR-548j-5p, hsa-miR-6795-3p, hsa-miR-130b-5p, hsa-miR-3160-5p, hsa-miR-552-3p, hsa-miR-6848-3p, hsa-miR-3922-3p, hsa-miR-634, hsa-miR-4755-3p, hsa-miR-6884-5p,
hsa-miR-1225-3p, hsa-miR-6131, hsa-miR-4478, hsa-miR-519e-5p, hsa-miR-3121-5p, hsa-miR-3118, hsa-miR-548a-5p, hsa-miR-7110-3p, hsa-miR-5008-3p, hsa-miR-6790-3p, hsa-miR-4287, hsa-miR-203b-3p, hsa-miR-3663-5p, hsa-miR-4451, hsa-miR-4731-5p, hsa-miR-6893-5p, hsa-miR-329-3p, hsa-miR-296-3p, hsa-miR-6832-5p, hsa-miR-6885-3p, hsa-miR-6842-3p, hsa-miR-23b-3p, hsa-miR-4638-5p, hsa-miR-132-3p, hsa-miR-5703,
hsa-miR-4643, hsa-miR-548d-5p, hsa-miR-6514-3p, hsa-miR-330-5p, hsa-miR-548c-3p, hsa-miR-197-5p, hsa-miR-520c-5p, hsa-miR-3127-3p, hsa-miR-6508-3p, hsa-miR-5695, hsa-miR-3149, hsa-miR-587, hsa-miR-544b, hsa-miR-4448, hsa-miR-515-5p, hsa-miR-3145-3p, hsa-miR-6746-5p, hsa-miR-6825-5p, hsa-miR-1229-5p, hsa-miR-4531, hsa-miR-6737-5p, hsa-miR-204-5p, hsa-miR-6773-5p, hsa-miR-1178-3p, hsa-miR-6880-5p,
hsa-miR-375-3p, hsa-miR-6745, hsa-miR-338-3p, hsa-miR-548ay-5p, hsa-miR-522-3p, hsa-miR-24-3p, hsa-miR-412-3p, hsa-miR-6821-3p, hsa-miR-5787, hsa-miR-4696, hsa-miR-10a-5p, hsa-miR-548am-5p, hsa-miR-6887-3p, hsa-miR-192-5p, hsa-miR-362-3p, hsa-miR-4722-5p, hsa-miR-3184-3p, hsa-miR-6757-3p, hsa-miR-6851-5p, hsa-miR-4639-3p, hsa-miR-186-5p, hsa-miR-483-3p, hsa-miR-3689d, hsa-miR-3692-5p, hsa-miR-548aq-5p,
hsa-miR-4430, hsa-miR-4691-5p, hsa-miR-488-5p, hsa-miR-487b-5p, hsa-miR-522-5p, hsa-miR-1200, hsa-miR-4706, hsa-miR-122-5p, hsa-miR-5685, hsa-miR-6768-5p, hsa-miR-6819-5p, hsa-miR-6811-3p, hsa-miR-134-5p, hsa-miR-548av-5p, hsa-miR-548l, hsa-miR-6873-5p, hsa-miR-6772-3p, hsa-miR-4649-3p, hsa-miR-548ab, hsa-miR-548ae-5p, hsa-miR-6837-3p, hsa-miR-6777-5p, hsa-miR-125b-5p, hsa-miR-3941, hsa-miR-6831-5p,
hsa-miR-93-5p, hsa-miR-4651, hsa-miR-4664-5p, hsa-miR-3612, hsa-miR-548o-5p, hsa-miR-3132, hsa-miR-1909-5p, hsa-miR-4745-3p, hsa-miR-6870-3p, hsa-miR-519a-5p, hsa-miR-188-3p, hsa-miR-518e-5p, hsa-miR-221-5p, hsa-miR-22-3p, hsa-miR-224-3p, hsa-miR-8054, hsa-miR-4469, hsa-miR-3614-5p, hsa-miR-6867-3p, hsa-miR-548k, hsa-miR-4435, hsa-miR-548ar-5p, hsa-miR-588, hsa-miR-3692-3p, hsa-miR-30a-5p,
hsa-miR-4786-3p, hsa-miR-3123, hsa-miR-8089, hsa-miR-4726-5p, hsa-miR-765, hsa-miR-6754-3p, hsa-miR-324-3p, hsa-miR-7847-3p, hsa-miR-149-5p, hsa-miR-2909, hsa-miR-32-5p, hsa-miR-4732-3p, hsa-miR-6761-5p, hsa-miR-222-3p, hsa-miR-1538, hsa-miR-514a-3p, hsa-miR-6724-5p, hsa-miR-5002-3p, hsa-miR-34b-3p, hsa-miR-4779, hsa-miR-6861-5p, hsa-miR-1827, hsa-miR-4434, hsa-miR-517-5p, hsa-miR-32-3p,
hsa-miR-4804-5p, hsa-miR-4757-5p, hsa-miR-518d-5p, hsa-miR-4753-3p, hsa-miR-548bb-5p, hsa-miR-142-5p, hsa-miR-377-3p, hsa-miR-4516, hsa-miR-513c-5p, hsa-miR-382-5p, hsa-miR-3148, hsa-miR-6826-3p, hsa-miR-4747-3p, hsa-miR-6500-3p, hsa-miR-4323, hsa-miR-3064-5p, hsa-miR-326, hsa-miR-6889-5p, hsa-miR-548ad-5p, hsa-miR-4781-3p, hsa-miR-6843-3p, hsa-miR-4668-5p, hsa-miR-889-3p, hsa-miR-650, hsa-miR-5189-3p,
hsa-miR-30e-5p, hsa-miR-6771-5p, hsa-miR-7160-5p, hsa-miR-630, hsa-miR-518f-5p, hsa-miR-485-5p, hsa-miR-4452, hsa-miR-4268, hsa-miR-548au-5p, hsa-miR-559, hsa-miR-718, hsa-miR-6744-3p, hsa-miR-548ap-5p, hsa-miR-127-5p, hsa-miR-6739-3p, hsa-miR-519c-5p, hsa-miR-376c-3p, hsa-miR-148b-3p, hsa-miR-6878-3p, hsa-miR-6873-3p, hsa-miR-548ak, hsa-miR-30b-5p, hsa-miR-215-5p, hsa-miR-1306-5p, hsa-miR-2276-5p,
hsa-miR-3117-5p, hsa-miR-4777-5p, hsa-miR-940, hsa-miR-6134, hsa-miR-140-3p, hsa-miR-363-5p, hsa-miR-514b-5p, hsa-miR-3652, hsa-miR-3126-3p, hsa-miR-6882-3p, hsa-miR-3156-5p, hsa-miR-30c-5p, hsa-miR-6086, hsa-miR-3925-5p, hsa-miR-16-5p
